# MDL-28170

Organism: Homo sapiens
Source: Probes & Drugs

Targets (4):
- CAPN1 (calpain 1): biochemical pActivity 7.96
- SLC15A2 (solute carrier family 15 member 2): cellular pActivity 5.42
- ACE (angiotensin I converting enzyme): biochemical pActivity 4.28
- SLC15A1 (solute carrier family 15 member 1): biochemical pActivity 4.3; cellular pActivity 4.3
